Organism: Macaca mulatta
Source: Gene Ontology annotations
Aspect: molecular function
Evidence codes: IBA biological aspect of ancestor; IEA electronic annotation

Genes annotated directly (1):
- NTRK2: enables, IBA; IEA

GO term: brain-derived neurotrophic factor receptor activity
Combining with a brain-derived neurotrophic factor and transmitting the signal across the plasma membrane to initiate a change in cell activity.
Identifier: GO:0060175
Synonyms: BDNF-activated receptor activity; brain-derived neurotrophic factor-activated receptor activity
Parent terms: is a transmembrane receptor protein tyrosine kinase activity; is a neurotrophin receptor activity
